Organism: Xenopus tropicalis
Source: Gene Ontology annotations
Aspect: biological process
Evidence codes: IBA biological aspect of ancestor; IEA electronic annotation; ISS sequence or structural similarity

Genes annotated directly (2):
- mturn (maturin, neural progenitor differentiation regulator homolog (Xenopus)): acts upstream of or within, ISS | involved in, IBA
- pithd1 (PITH (C-terminal proteasome-interacting domain of thioredoxin-like) domain containing 1): acts upstream of or within, IEA

GO term: positive regulation of megakaryocyte differentiation
Any process that activates or increases the frequency, rate or extent of megakaryocyte differentiation.
Identifier: GO:0045654
Synonyms: up regulation of megakaryocyte differentiation; up-regulation of megakaryocyte differentiation; upregulation of megakaryocyte differentiation
Parent terms: is a positive regulation of myeloid cell differentiation; is a regulation of megakaryocyte differentiation
Regulates: positively regulates megakaryocyte differentiation
